Organism: Sus scrofa
Source: Gene Ontology annotations
Aspect: biological process
Evidence codes: IBA biological aspect of ancestor; IEA electronic annotation; ISS sequence or structural similarity

Genes annotated directly (4):
- IKBKG (inhibitor of nuclear factor kappa B kinase regulatory subunit gamma): involved in, ISS
- REL (REL proto-oncogene, NF-kB subunit): involved in, IBA
- RELB (RELB proto-oncogene, NF-kB subunit): involved in, IBA
- TLR8 (toll like receptor 8): involved in, IBA

Genes annotated directly: involved in, IEA (16):
BCL3 CARD11 CHUK CREBBP EP300 IRAK1 IRAK2 NFKBIA NLRC3 NPM1 RIPK1 RIPK2 TAB2 TAB3 TRADD TRAF6

Genes annotated directly: involved in, IBA; IEA (4):
TLR7, NFKB1, RELA, TLR9

GO term: canonical NF-kappaB signal transduction
An intracellular signaling cassette characterized by the I-kappaB-kinase (IKK)-dependent activation of NF-kappaB, also known as the canonical NF-kappaB signaling cascade. The cascade begins with activation of a trimeric IKK complex (consisting of catalytic kinase subunits IKKalpha and/or IKKbeta, and the regulatory scaffold protein NEMO) and ends with the regulation of transcription of target genes by NF-kappaB. In a resting state, NF-kappaB dimers are bound to I-kappaB proteins, sequestering NF-kappaB in the cytoplasm. Phosphorylation of I-kappaB targets I-kappaB for ubiquitination and proteasomal degradation, thus releasing the NF-kappaB dimers, which can translocate to the nucleus to bind DNA and regulate transcription. The canonical NF-kappaB pathway is mainly stimulated by proinflammatory cytokines such as IL-1beta, tumor necrosis factor (TNF)-alpha, antigen ligands, and toll-like receptors (TLRs).
Identifier: GO:0007249
Synonyms: canonical NF-kappaB signaling cascade; I-kappaB kinase/NF-kappaB cascade; I-kappaB kinase/NF-kappaB signal transduction; I-kappaB kinase/NF-kappaB signaling
Parent terms: is a intracellular signaling cassette
